Organism: Homo sapiens
Source: Enrichr library Rummagene transcription factors
Set type: gene sets mined from supplementary tables of open-access papers
Resource: https://rummagene.com/

Genes (24):
- LOXL3 (lysyl oxidase like 3)
- TINF2 (TERF1 interacting nuclear factor 2)
- TLE1 (TLE family member 1, transcriptional corepressor)
- CITED1 (Cbp/p300 interacting transactivator with ED-rich tail 1)
- ANGPTL7 (angiopoietin like 7)
- PDCD1 (programmed cell death 1)
- SELP (selectin P)
- FUT8 (fucosyltransferase 8)
- RFLNB (refilin B)
- CDCA7 (cell division cycle associated 7)
- NCF1B (neutrophil cytosolic factor 1B (pseudogene))
- SMC6 (structural maintenance of chromosomes 6)
- BCL6 (BCL6 transcription repressor)
- IL33 (interleukin 33)
- HYOU1 (hypoxia up-regulated 1)
- CCDC146 (coiled-coil domain containing 146)
- C3AR1 (complement C3a receptor 1)
- DENND6A (DENN domain containing 6A)
- NCF1C (neutrophil cytosolic factor 1C (pseudogene))
- FKBP11 (FKBP prolyl isomerase 11)
- NCF1 (neutrophil cytosolic factor 1)
- CASP8 (caspase 8)
- ITPRIPL1 (ITPRIP like 1)
- CD177 (CD177 molecule)

Gene set: PMC10363146-41598 2023 38681 MOESM1 ESM.pdf-488-NFKB1 NFKB1
Study: PMC10363146
